# regulation of reactive oxygen species metabolic process

Organism: Danio rerio
Source: Gene Ontology annotations
Aspect: biological process
Evidence codes: IEA electronic annotation; IMP mutant phenotype

Any process that modulates the frequency, rate or extent of reactive oxygen species metabolic process.

Genes annotated directly (2):
- pid1 (phosphotyrosine interaction domain containing 1): involved in, IEA
- tcap (titin-cap (telethonin)): acts upstream of or within, IMP PMID:35372370

Further genes annotated to more specific terms (9):
- abcb7 (ATP binding cassette subfamily B member 7)
- acod1 (aconitate decarboxylase 1)
- hace1 (HECT domain and ankyrin repeat containing E3 ubiquitin protein ligase 1)
- hmox1a (heme oxygenase 1a)
- mpx (myeloid-specific peroxidase)
- park7 (parkinson protein 7)
- pikfyve (phosphoinositide kinase, FYVE finger containing)
- romo1 (reactive oxygen species modulator 1)
- sirt2 (sirtuin 2 (silent mating type information regulation 2, homolog) 2 (S. cerevisiae))

Identifier: GO:2000377
Synonyms: regulation of reactive oxygen species metabolism; regulation of ROS metabolic process
Parent terms: is a regulation of metabolic process
Regulates: regulates reactive oxygen species metabolic process
Child terms with annotated genes: regulation of hydrogen peroxide metabolic process (1); regulation of reactive oxygen species biosynthetic process (6); negative regulation of reactive oxygen species metabolic process (4); positive regulation of reactive oxygen species metabolic process (1)
